Organism: Homo sapiens
Source: MSigDB 2026.2.Hs, GO biological process

Members (9):
- DERL3 (derlin 3)
- UBE2G2 (ubiquitin conjugating enzyme E2 G2)
- UBAC2 (UBA domain containing 2)
- UBE2J1 (ubiquitin conjugating enzyme E2 J1)
- OS9 (OS9 endoplasmic reticulum lectin)
- YOD1 (YOD1 deubiquitinase)
- ERLEC1 (endoplasmic reticulum lectin 1)
- DERL2 (derlin 2)
- SVIP (small VCP interacting protein)

Set: GOBP_NEGATIVE_REGULATION_OF_RETROGRADE_PROTEIN_TRANSPORT_ER_TO_CYTOSOL
negative regulation of retrograde protein transport, ER to cytosol
Exact source: GO:1904153
